ZNF747 (zinc finger protein 747)
Homo sapiens, ChEA3 tissue library, upper GI

Content: genes co-expressed with the factor in samples of this tissue

Co-expressed genes (300):
ADAMTS18, ZNF773, ERVMER34-1, IFNAR2, CTD-2083E4.5, RP11-192C21.1, CTD-2375G15.1, METTL15P3, SPDYE4, CH507-152C13.4, RPL31P7, AK4P1, RP11-77G22.2, IGSF5, GOLGA8UP, MS4A15, LRFN3, RPL7AP15, MALRD1, ZFRP1, EIF5A2P1, RP5-867C24.1, ZBTB34, FAM86C1P, THAP5P1,
RP11-319C21.1, TMEM135, RP11-15B17.2, PARP4P2, OMD, AC011043.2, AC011841.1, NEURL4, FFAR1, CD72, TMEM109, PLA2G2A, SMIM45, RPL12P1, SLX4, PCDHB6, ZNF322, RPL23AP15, MTHFD1L, NOP56P3, OR8B1P, PFN1P6, GPS2, SOAT1, ANKRD31,
ASB16, CTD-2186M15.1, TUBGCP3, AL356053.1, RP11-446P9.1, RNF166, ZNRF2P2, ADAMTSL1, BBS12, FOXJ3, RP11-566K19.8, HMGB1P24, RP11-321N4.5, CTB-52I2.4, RHOBTB2, COMMD3-BMI1, STK4, CCNF, MAGEA10, EIF4BP7, HNRNPA3P9, RP11-643G16.4, RP11-309L24.4, FKBP4, ZNF519,
AMMECR1L, FRMPD2, ULK2, AC087163.2, RPL39L, RP11-983G14.3, RPS8P10, PLIN1, CCDC183, CYP4V2, CHIAP2, ACSM3, RPL12P2, FAM186A, RP11-366M4.17, CLSTN2, RP5-1099D15.1, RP11-298I3.5, SPIN3, RP11-388B24.4, RP11-627K11.1, FOLH1B, FCRL3, MDC1, GSTCD,
CCM2L, RP11-79D8.2, CABYR, NPM1P27, AP4B1, PTGFRN, ANKRD40, APELA, LINC03042, PIPOX, PRPF3, PRKAG2, TMA7, AMPD2, NDUFV2P1, TBK1, PLCXD1, SSRP1, SLC39A12, PAX8, DCLRE1A, ZUP1, F11, SCARB1, HSD17B7,
TGDS, SPNS1, ZNF2, SNF8, PCDHB13, MRPL35P2, AP000347.4, PDCL, SELENON, PLA2G4D, OTUB1, AC016894.1, RPL21P7, LEMD1, GTPBP10, PRMT5, RP11-574E24.3, ADPRHL1, TLCD1, RP3-401D24.1, RRN3, NHS, IYD, NBEAP3, ADSL,
AMZ2, ISM2, TFEB, PKD1P6, GAPDHP70, ATXN7L2, RBM12B, MN1, RP11-330M2.4, MED25, CWC25, DCST1, RP11-844P9.2, PPFIBP2, ANKAR, DERL1, ZBTB39, RP11-296A18.5, ULK4P2, CACYBPP2, THTPA, MTND5P28, PRIM2, RPL22P22, VMA12,
RP11-178C3.1, ZNF614, C1orf162, RP11-107F6.4, RRAGC, OLIG3, VASH1, RP11-51C14.1, RP11-941H19.2, RP11-146B14.1, WRAP53, HSD17B14, TCFL5, ABCB8, TINCR, HNRNPCP7, TNIP2, AGAP9, SIN3B, TONSL, MAFA, ZYG11A, ZNF845, ZNF761, DNM1P51,
TPTE2P5, RP11-1079K10.1, GBA1LP, GS1-259H13.13, CBFB, AC016700.6, RP11-49P4.7, SLC5A10, RPL23AP11, ORAI3, NDUFB4P3, RPS27AP3, ZNG1B, FAM91A1, CEP164P1, TRMT61B, GPN1, AOC4P, RPL35AP31, WDR81, DLG4, CDC123, ZNF304, RFPL1, TSGA13,
BOLL, C3orf86P, SWAP70, AGO2, GGA3, BRF1, RP11-65B7.2, CDC14A, ZSCAN9, AGAP5, WDR89, PRIMPOL, RWDD1, RPSAP41, LILRA1, CD48, BX004987.1, SGMS2, KCNA5, PARP16, TUBBP9, HES5, CHCHD2P3, GINS1, FAM27B,
RPSAP69, RPSAP21, RP11-809N15.3, DDX41, PRXL2C, HMCN2, PGM5P2, TAS2R18P, SERHL2, MTRF1LP1, KCNJ4, RP11-439L8.2, HMGCLL1, TM9SF4, HCG4P7, TOP3BP1, MRLN, HSD11B2, GGA1, CDC42EP3, AC243587.1, HMGN2P5, PHKA2, IARS2P1, THRAP3P1,
RP11-348H3.2, ZBTB45P2, NAT16, RPL5P7, KNOP1, TUBBP8, SLCO5A1, SUSD5, UAP1, PAIP2, HNRNPCP3, TTF2, NALCN, OS9, ANKRD18EP, LINC03124, RP11-752G15.4, PLG, CRIPAK, ZNF649, RPLP0P6, ZFYVE9P1, STEAP4, RP11-686D22.7, CSAG3
